microRNA set: NONHSAG002702
Species: Homo sapiens
Database: miEAA, NPInter precursor

microRNAs (3):
hsa-mir-122, hsa-mir-206, hsa-mir-320a
